# protein K33-linked deubiquitination

Organism: Homo sapiens
Source: Gene Ontology annotations
Aspect: biological process
Evidence codes: IDA direct assay

A protein deubiquitination process in which a K33-linked ubiquitin chain, i.e. a polymer of ubiquitin formed by linkages between lysine residues at position 33 of the ubiquitin monomers, is removed from a protein.

Genes annotated directly (4):
- OTUD6A (OTU deubiquitinase 6A): involved in, IDA PMID:23827681
- USP38 (ubiquitin specific peptidase 38): involved in, IDA (part of negative regulation of innate immune response) PMID:27692986
- YOD1 (YOD1 deubiquitinase): involved in, IDA PMID:23827681
- ZRANB1 (zinc finger RANBP2-type containing 1): involved in, IDA PMID:23827681; IDA PMID:24768539; IDA PMID:25752573; IDA PMID:25752577

Identifier: GO:1990168
Parent terms: is a protein deubiquitination
